# Seckel syndrome

Organism: Homo sapiens
Source: DisGeNET, all sources
Class: Disease or Syndrome

Score 0.3 or more (22):
- ATR (ATR checkpoint kinase)
- CPAP (centrosome assembly and centriole elongation protein)
- PCNT (pericentrin)
- CENPE (centromere protein E)
- TRAIP (TRAF interacting protein)
- PLK4 (polo like kinase 4)
- ATRIP (ATR interacting protein)
- CEP152 (centrosomal protein 152)
- DNA2 (DNA replication helicase/nuclease 2)
- LIG4 (DNA ligase 4)
- ORC1 (origin recognition complex subunit 1)
- RBBP8 (RB binding protein 8, endonuclease)
- WDR4 (WDR4 tRNA N7-guanosine methyltransferase non-catalytic subunit)
- CDC6 (cell division cycle 6)
- CENPF (centromere protein F)
- DNMT3A (DNA methyltransferase 3 alpha)
- IGF1 (insulin like growth factor 1)
- ORC4 (origin recognition complex subunit 4)
- XRCC4 (X-ray repair cross complementing 4)
- ORC6 (origin recognition complex subunit 6)
- GMNN (geminin DNA replication inhibitor)
- CDT1 (chromatin licensing and DNA replication factor 1)

Score 0.1 to 0.3 (7):
- KRAS (KRas proto-oncogene, GTPase)
- PTPN11 (protein tyrosine phosphatase non-receptor type 11)
- RAF1 (Raf-1 proto-oncogene, serine/threonine kinase)
- RIT1 (Ras like without CAAX 1)
- SOS1 (SOS Ras/Rac guanine nucleotide exchange factor 1)
- LZTR1 (leucine zipper like post translational regulator 1)
- CEP63 (centrosomal protein 63)

Score below 0.1, mostly text-mined (27):
- ATM (ATM serine/threonine kinase)
- RTTN (rotatin)
- NIN (ninein)
- BRCA1 (BRCA1 DNA repair associated)
- CD5L (CD5 molecule like)
- CD69 (CD69 molecule)
- CHEK1 (checkpoint kinase 1)
- CRK (CRK proto-oncogene, adaptor protein)
- MAPK14 (mitogen-activated protein kinase 14)
- DNMT1 (DNA methyltransferase 1)
- FANCA (FA complementation group A)
- FANCC (FA complementation group C)
- FAH (fumarylacetoacetate hydrolase)
- H2AX (H2A.X variant histone)
- MAPK1 (mitogen-activated protein kinase 1)
- AIMP2 (aminoacyl tRNA synthetase complex interacting multifunctional protein 2)
- GRAP2 (GRB2 related adaptor protein 2)
- CEP135 (centrosomal protein 135)
- TELO2 (telomere maintenance 2)
- AHSA1 (activator of HSP90 ATPase activity 1)
- PNKP (polynucleotide kinase 3'-phosphatase)
- RNF19A (ring finger protein 19A, RBR E3 ubiquitin protein ligase)
- POLDIP2 (DNA polymerase delta interacting protein 2)
- DONSON (DNA replication fork stabilization factor DONSON)
- LARP7 (La ribonucleoprotein 7, transcriptional regulator)
- MCPH1 (microcephalin 1)
- TUBGCP6 (tubulin gamma complex component 6)

UMLS: C0265202
